microRNA set: Cyclin A/B1/B2 associated events during G2/M transition
Species: Homo sapiens
Database: miEAA, miRPathDB Reactome mature

microRNAs (12):
hsa-miR-103a-3p, hsa-miR-6505-5p, hsa-miR-3138, hsa-miR-548b-3p, hsa-miR-3120-3p, hsa-miR-212-3p, hsa-miR-193b-3p, hsa-miR-16-5p, hsa-miR-206, hsa-miR-92a-1-5p, hsa-miR-92a-3p, hsa-miR-23b-3p
